# meiosis I cell cycle process

Organism: Mus musculus
Source: Gene Ontology annotations
Aspect: biological process
Evidence codes: IEA electronic annotation

A process that contributes to the first meiotic division. The first meiotic division is the reductive division resulting in the separation of homologous chromosome pairs.

Genes annotated directly (1):
- Prdm9 (PR domain containing 9): involved in, IEA

Further genes annotated to more specific terms (145):
- 1700028K03Rik (RIKEN cDNA 1700028K03 gene)
- 4930447C04Rik (RIKEN cDNA 4930447C04 gene)
- Ago4 (argonaute RISC catalytic subunit 4)
- Ankle1 (ankyrin repeat and LEM domain containing 1)
- Ankrd31 (ankyrin repeat domain 31)
- Atm (ataxia telangiectasia mutated)
- Aurka (aurora kinase A)
- Bag6 (BCL2-associated athanogene 6)
- Bend2 (BEN domain containing 2)
- Birc5 (baculoviral IAP repeat-containing 5)
- Brca2 (breast cancer 2, early onset)
- Brdt (bromodomain, testis-specific)
- Brip1 (BRCA1 interacting protein C-terminal helicase 1)
- Brme1 (break repair meiotic recombinase recruitment factor 1)
- Btbd18 (BTB domain containing 18)
- Ccnb1ip1 (cyclin B1 interacting protein 1)
- Ccnb2 (cyclin B2)
- Ccne1 (cyclin E1)
- Ccne2 (cyclin E2)
- Cdc20 (cell division cycle 20)
- Cdc25b (cell division cycle 25B)
- Cenpe (centromere protein E)
- Cenps (centromere protein S)
- Cenpx (centromere protein X)
- Cep63 (centrosomal protein 63)
- Chtf18 (CTF18, chromosome transmission fidelity factor 18)
- Cks2 (CDC28 protein kinase regulatory subunit 2)
- Cntd1 (cyclin N-terminal domain containing 1)
- Cpeb1 (cytoplasmic polyadenylation element binding protein 1)
- Ddx4 (DEAD box helicase 4)
- Dmc1 (DNA meiotic recombinase 1)
- Dmrtc2 (doublesex and mab-3 related transcription factor like family C2)
- Dnmt3c (DNA methyltransferase 3C)
- Dnmt3l (DNA methyltransferase 3-like)
- Ehmt2 (euchromatic histone lysine N-methyltransferase 2)
- Eme1 (essential meiotic structure-specific endonuclease 1)
- Eme2 (essential meiotic structure-specific endonuclease subunit 2)
- Ercc4 (excision repair cross-complementing rodent repair deficiency, complementation group 4)
- Espl1 (extra spindle pole bodies 1, separase)
- Fancd2 (Fanconi anemia, complementation group D2)
- Fancm (Fanconi anemia, complementation group M)
- Fbxo47 (F-box protein 47)
- Fbxo5 (F-box protein 5)
- Fignl1 (fidgetin-like 1)
- Firrm (FIGNL1 interacting regulator of recombination and mitosis)
- Fmn2 (formin 2)
- Foxj2 (forkhead box J2)
- Foxj3 (forkhead box J3)
- Gcna (germ cell nuclear acidic protein)
- Gsk3b (glycogen synthase kinase 3 beta)
- Haspin (histone H3 associated protein kinase)
- Hfm1 (helicase for meiosis 1)
- Hormad1 (HORMA domain containing 1)
- Hormad2 (HORMA domain containing 2)
- Hsf2bp (heat shock transcription factor 2 binding protein)
- Hspa2 (heat shock protein family A (Hsp70) member 2)
- Iho1 (interactor of HORMAD1 1)
- Ing2 (inhibitor of growth family, member 2)
- Kash5 (KASH domain containing 5)
- M1ap (meiosis 1 associated protein)
- Mael (maelstrom spermatogenic transposon silencer)
- Majin (membrane anchored junction protein)
- Mcmdc2 (minichromosome maintenance domain containing 2)
- Mei1 (meiotic double-stranded break formation protein 1)
- Mei4 (meiotic double-stranded break formation protein 4)
- Meikin (meiotic kinetochore factor)
- Meiob (meiosis specific with OB domains)
- Meioc (meiosis specific with coiled-coil domain)
- Mlh1 (mutL homolog 1)
- Mlh3 (mutL homolog 3)
- Mnd1 (meiotic nuclear divisions 1)
- Morc2b (microrchidia 2B)
- Mov10l1 (Mov10 like RISC complex RNA helicase 1)
- Mre11a (MRE11A homolog A, double strand break repair nuclease)
- Msh4 (mutS homolog 4)
- Msh5 (mutS homolog 5)
- Mus81 (MUS81 structure-specific endonuclease subunit)
- Mybl1 (Myb proto-oncogene like 1)
- Ndc1 (NDC1 transmembrane nucleoporin)
- Ndc80 (NDC80 kinetochore complex component)
- Plk1 (polo like kinase 1)
- Pms2 (PMS1 homolog2, mismatch repair system component)
- Pnma5 (paraneoplastic antigen family 5)
- Psmc3ip (proteasome (prosome, macropain) 26S subunit, ATPase 3, interacting protein)
- Psmd13 (proteasome (prosome, macropain) 26S subunit, non-ATPase, 13)
- Pttg1 (pituitary tumor-transforming gene 1)
- Rad21l (RAD21-like (S. pombe))
- Rad51 (RAD51 recombinase)
- Rad51c (RAD51 paralog C)
- Rad51d (RAD51 paralog D)
- Rad54b (RAD54 homolog B (S. cerevisiae))
- Rad54l (RAD54 like (S. cerevisiae))
- Rec114 (REC114 meiotic recombination protein)
- Rec8 (REC8 meiotic recombination protein)
- Rmi1 (RecQ mediated genome instability 1)
- Rnf212 (ring finger protein 212)
- Rnf212b (ring finger protein 212B)
- Rpl10l (ribosomal protein L10-like)
- Sgo1 (shugoshin 1)
- Sgo2a (shugoshin 2A)
- Sgo2b (shugoshin 2B)
- Shoc1 (shortage in chiasmata 1)
- Siah1a (siah E3 ubiquitin protein ligase 1A)
- Sirt7 (sirtuin 7)
- Skp1 (S-phase kinase-associated protein 1)
- Slc25a31 (solute carrier family 25 (mitochondrial carrier; adenine nucleotide translocator), member 31)
- Slc2a8 (solute carrier family 2, (facilitated glucose transporter), member 8)
- Slx4 (SLX4 structure-specific endonuclease subunit)
- Spata22 (spermatogenesis associated 22)
- Spdya (speedy/RINGO cell cycle regulator family, member A)
- Spidr (scaffolding protein involved in DNA repair)
- Spo11 (SPO11 initiator of meiotic double stranded breaks)
- Stag3 (STAG3 cohesin complex component)
- Sun1 (Sad1 and UNC84 domain containing 1)
- Swsap1 (SWIM type zinc finger 7 associated protein 1)
- Syce1 (synaptonemal complex central element protein 1)
- Syce1l (synaptonemal complex central element protein 1 like)
- Syce2 (synaptonemal complex central element protein 2)
- Syce3 (synaptonemal complex central element protein 3)
- Sycp1 (synaptonemal complex protein 1)
- Sycp3 (synaptonemal complex protein 3)
- Syde1 (synapse defective 1, Rho GTPase, homolog 1 (C. elegans))
- Tdrd9 (tudor domain containing 9)
- Terb1 (telomere repeat binding bouquet formation protein 1)
- Terb2 (telomere repeat binding bouquet formation protein 2)
- Terf1 (telomeric repeat binding factor 1)
- Tex11 (testis expressed gene 11)
- Tex12 (testis expressed 12)
- Tex15 (testis expressed gene 15 meiosis and synapsis associated)
- Tex19.1 (testis expressed gene 19.1)
- Top2a (topoisomerase (DNA) II alpha)
- Top2b (topoisomerase (DNA) II beta)
- Top6bl (TOP6B like initiator of meiotic double strand breaks)
- Topbp1 (topoisomerase (DNA) II binding protein 1)
- Trim75 (tripartite motif-containing 75)
- Trip13 (thyroid hormone receptor interactor 13)
- Ubb (ubiquitin B)
- Ube2b (ubiquitin-conjugating enzyme E2B)
- Ubr2 (ubiquitin protein ligase E3 component n-recognin 2)
- Uchl3 (ubiquitin carboxyl-terminal esterase L3 (ubiquitin thiolesterase))
- Wapl (WAPL cohesin release factor)
- Zcwpw1 (zinc finger, CW type with PWWP domain 1)
- Zscan21 (zinc finger and SCAN domain containing 21)
- Zswim7 (zinc finger SWIM-type containing 7)
- Zwint (ZW10 interactor)

Identifier: GO:0061982
Synonyms: first meiotic cell division
Parent terms: is a meiotic cell cycle process
Child terms with annotated genes: meiotic DNA recombinase assembly (2); meiotic strand invasion (1); meiotic mismatch repair (2); meiotic DNA repair synthesis (4); resolution of meiotic recombination intermediates (17); meiotic gene conversion (3); meiosis I (143); G2/MI transition of meiotic cell cycle (2); meiotic DNA double-strand break formation (9); metaphase/anaphase transition of meiosis I (1)
